# Lung_Tahir10_14genes

Organism: Homo sapiens
Source: GeneSigDB
Tissue: Lung
Study organism: Human
Platform: affy_U133A_2
Source paper: PMID 20179162, Table11

Table 1. Average differential expression of Bcl-2 family members *Differential expression (P < 0.05) is shown for all of the resistant cell lines in each panel compared with all of the sensitive cell lines in each panel. A negative number indicates the expression in the sensitive cells is higher (by the indicated fold change) compared with the resistant cells.

Genes (14):
BAX BAK1 BBC3 BCL2L1 BCL2 BCL2L13 BCL2L11 BCL2L2 MCL1 PMAIP1 BCL2A1 BID BIK BAD
